# atopic dermatitis

Organism: Saccharomyces cerevisiae S288C
Source: Alliance of Genome Resources disease annotations
Evidence codes: IEA electronic annotation

An allergic contact dermatitis that is a chronically relapsing inflammatory allergic response located in the skin that causes itching and flaking.

Associated genes (3):
- YVC1 (Yvc1p): implicated via orthology, IEA based on Trpv3 (Mmu)
- GTT2 (glutathione transferase GTT2): implicated via orthology, IEA based on GSTT1 (Hsa)
- PEP4 (proteinase A): implicated via orthology, IEA based on Ctse (Mmu)

Identifier: DOID:3310
Synonyms: allergic dermatitis; ATOD; atopic dermatitides; atopic eczema; atopic neurodermatitides; atopic neurodermatitis
Parent terms: is a allergic contact dermatitis; is a Immediate Hypersensitivity; is a Genetic Skin Diseases
